# Complete cryptophthalmia

Organism: Homo sapiens
Source: Orphanet rare diseases and associated genes

Associated genes (1):
- FREM2 (FRAS1 related extracellular matrix 2): disease-causing germline mutation(s) (loss of function), PMID:29688405

Identifier: ORPHA:98949
Parent terms: is a Isolated cryptophthalmia
